Organism: Xenopus tropicalis
Source: Alliance of Genome Resources disease annotations
Evidence codes: IEA electronic annotation

Associated genes (1):
- sftpc (surfactant, pulmonary-associated protein C): implicated via orthology, IEA based on Sftpc (Mmu)

Disease: desquamative interstitial pneumonia
An idiopathic interstitial pneumonia that is characterized by the accumulation of bronchiolocentric alveolar macrophages in alveolar spaces and interstitial inflammation and involves mild bronchiolar fibrosis and chronic inflammation.
Identifier: DOID:0050158
Synonyms: DIP; familial desquamative interstitial pneumonia; familial desquamative interstitial pneumonitis; ILD, DESQUAMATIVE; Interstitial Lung Disease, Desquamative; RBILD
Parent terms: is a idiopathic interstitial pneumonia; is a interstitial lung disease; is a genetic disease
